Organism: Homo sapiens
Source: miEAA, miRTarBase mature

microRNAs (44):
- hsa-miR-1303
- hsa-miR-1343-3p
- hsa-miR-548ah-3p
- hsa-miR-125b-2-3p
- hsa-miR-222-3p
- hsa-miR-6852-5p
- hsa-miR-548x-3p
- hsa-miR-3925-5p
- hsa-miR-6781-5p
- hsa-miR-5189-5p
- hsa-miR-6742-3p
- hsa-miR-615-3p
- hsa-miR-218-5p
- hsa-miR-939-3p
- hsa-miR-185-5p
- hsa-miR-513b-5p
- hsa-miR-548h-3p
- hsa-miR-93-3p
- hsa-miR-1285-3p
- hsa-miR-548aj-3p
- hsa-miR-4486
- hsa-miR-612
- hsa-miR-3613-3p
- hsa-miR-6505-5p
- hsa-miR-193a-5p
- hsa-miR-548am-3p
- hsa-miR-4670-3p
- hsa-miR-548aq-3p
- hsa-miR-8075
- hsa-miR-193b-3p
- hsa-miR-6860
- hsa-miR-548j-3p
- hsa-miR-3123
- hsa-miR-548bb-3p
- hsa-miR-548d-3p
- hsa-miR-378g
- hsa-miR-6783-3p
- hsa-miR-548ac
- hsa-miR-92a-3p
- hsa-miR-548z
- hsa-miR-3187-5p
- hsa-miR-6877-5p
- hsa-miR-548ae-3p
- hsa-miR-4457

microRNA set: DAZAP1
